Relations of Homo sapiens ABCB11 in MSigDB transcription factor motif sets, through Pathway Commons

ABCB11 has its expression controlled by RXRA.